Set: monocyte activation
Species: Homo sapiens
Database: Harmonizome dataset GO Biological Process Annotations 2015
Description: The change in morphology and behavior of a monocyte resulting from exposure to a cytokine, chemokine, cellular ligand, or soluble factor. (Gene Ontology, GO_0042117)
Link: http://amigo.geneontology.org/amigo/term/GO:0042117
Set type: biological process

Genes (8):
- ADAM10 (ADAM metallopeptidase domain 10)
- ADAM9 (ADAM metallopeptidase domain 9)
- AZU1 (azurocidin 1)
- CSF1 (colony stimulating factor 1)
- FOXP1 (forkhead box P1)
- HYAL2 (hyaluronidase 2)
- MT1G (metallothionein 1G)
- SPACA3 (sperm acrosome associated 3)
